Organism: Homo sapiens
Source: Gene Ontology annotations
Aspect: cellular component
Evidence codes: IBA biological aspect of ancestor; IDA direct assay; IEA electronic annotation; IPI physical interaction

Genes annotated directly (2):
- ITGAV: part of, IDA PMID:1918072; IDA PMID:22278742; IPI PMID:30061598; IDA PMID:7525578; 1 more
- ITGB8: part of, IDA PMID:1918072; IPI PMID:30061598; IDA PMID:7525578; IEA

GO term: integrin alphav-beta8 complex
An integrin complex that comprises one alphav subunit and one beta8 subunit.
Identifier: GO:0034686
Synonyms: alphav-beta8 integrin complex
Parent terms: is a integrin complex
